Organism: Homo sapiens
Source: Enrichr library PFOCR Pathways 2023
Set type: genes read from a pathway figure of a published paper
Resource: https://pfocr.wikipathways.org/

Genes (9):
ATM, ATR, DYRK2, ETS2, HIPK2, SIAH2, SP1, TWIST1, USP13

Set: PMC5646344 F1
Study: PMC5646344
